SRRM2
Homo sapiens, Enrichr library huMAP

Set type: proteins that physically interact with the named protein or belong to its complex
Resource: http://proteincomplexes.org/

Genes (11):
- DDX46 (DEAD-box helicase 46)
- SRSF7 (serine and arginine rich splicing factor 7)
- PRPF40A (pre-mRNA processing factor 40A)
- PPIG (peptidylprolyl isomerase G)
- RBM39 (RNA binding motif protein 39)
- ACIN1 (apoptotic chromatin condensation inducer 1)
- SRSF6 (serine and arginine rich splicing factor 6)
- PRPF8 (pre-mRNA processing factor 8)
- SRSF5 (serine and arginine rich splicing factor 5)
- SRSF11 (serine and arginine rich splicing factor 11)
- SRSF4 (serine and arginine rich splicing factor 4)
